Organism: Schizosaccharomyces pombe
Source: Gene Ontology annotations
Aspect: biological process
Evidence codes: IBA biological aspect of ancestor; IGI genetic interaction; IMP mutant phenotype

Genes annotated directly (8):
- dfg501 (mannan endo-1,6-alpha-mannosidase): involved in, IGI with dfg502 PMID:38633868
- dfg502 (mannan endo-1,6-alpha-mannosidase): involved in, IMP PMID:38633868
- gyp10 (GTPase-activating protein Gyp10): involved in, IGI with exo70 PMID:16291723
- lkh1 (dual-specificity): involved in, IMP PMID:12565823
- pof6 (exocyst complex subunit Exo5-like, F-box protein Pof6): involved in, IMP PMID:12511573
- ppk11 (PAK-like kinase Ppk11): involved in, IGI with pmo25 PMID:20826805
- psu1 (beta-glucosidase Psu1): involved in, IMP PMID:38633868; IBA
- vps25 (ESCRT-II subunit protein VPS25): involved in, IMP PMID:25356547

Further genes annotated to more specific terms (5):
agn1, rho4, eng2, eng1, gef3

GO term: septum digestion after cytokinesis
The process of physically separating the septal cell wall material by enzymatic digestion, that occurs after daughter cells are separated by cytokinesis.
Identifier: GO:0000920
Synonyms: cell separation following cytokinesis
Parent terms: is a cellular process; part of cell division
Child terms with annotated genes: primary cell septum disassembly (3); cell septum edging catabolic process (1); regulation of protein localization to cell division site involved in cell separation after cytokinesis (1)
